TP53TG5 (Homo sapiens): relations recorded in MSigDB transcription factor motif sets

TP53TG5 has its expression controlled by ATF3; POU6F1.